# dendrite

Organism: Homo sapiens
Source: miEAA, miRPathDB GO Cellular component mature

microRNAs (13):
- hsa-miR-222-3p
- hsa-miR-451a
- hsa-miR-6825-5p
- hsa-miR-9-5p
- hsa-miR-1343-5p
- hsa-miR-3937
- hsa-miR-4706
- hsa-miR-29a-3p
- hsa-miR-744-5p
- hsa-miR-487b-3p
- hsa-miR-939-5p
- hsa-miR-582-5p
- hsa-miR-487a-3p
